Hericium coralloides: curated Gene Ontology annotations
Source: UniProt-GOA
Evidence codes: IDA direct assay; ISS sequence or structural similarity

hydroquinone:oxygen oxidoreductase activity (molecular function, GO:0052716)
- B3A0L4 (Laccase): enables, IDA PMID:22367940

lignin catabolic process (biological process, GO:0046274)
- B3A0L4: involved in, IDA PMID:22367940

extracellular region (cellular component, GO:0005576)
- B3A0L4: located in, ISS
